# glutathione binding (GO:0043295)

Organism: Homo sapiens
Source: miEAA, GO Annotations indirect mature

microRNAs (145):
hsa-miR-32-5p, hsa-miR-3188, hsa-miR-4748, hsa-miR-124-3p, hsa-let-7a-5p, hsa-miR-6838-5p, hsa-miR-30a-5p, hsa-miR-3124-3p, hsa-miR-6754-5p, hsa-miR-1304-3p, hsa-miR-4481, hsa-miR-4739, hsa-miR-4781-5p, hsa-miR-6516-5p, hsa-miR-513c-5p, hsa-miR-6086, hsa-miR-665, hsa-miR-6778-3p, hsa-miR-342-5p, hsa-miR-4774-3p, hsa-miR-6888-5p, hsa-miR-4763-3p, hsa-miR-195-5p, hsa-miR-548aw, hsa-miR-610,
hsa-miR-125a-5p, hsa-miR-155-5p, hsa-miR-149-3p, hsa-miR-507, hsa-miR-7-5p, hsa-miR-455-3p, hsa-miR-497-5p, hsa-miR-6753-5p, hsa-miR-4638-5p, hsa-miR-2467-3p, hsa-miR-486-3p, hsa-miR-3612, hsa-miR-4433b-5p, hsa-miR-3168, hsa-miR-16-5p, hsa-miR-5194, hsa-miR-8059, hsa-miR-4433a-5p, hsa-miR-646, hsa-miR-1910-3p, hsa-miR-1915-3p, hsa-miR-367-3p, hsa-miR-4695-5p, hsa-miR-1914-3p, hsa-miR-122-5p,
hsa-miR-4756-5p, hsa-miR-6836-3p, hsa-miR-4464, hsa-miR-10a-5p, hsa-miR-340-3p, hsa-miR-4284, hsa-let-7c-5p, hsa-miR-7845-5p, hsa-miR-1321, hsa-miR-6499-3p, hsa-miR-6829-3p, hsa-miR-6890-3p, hsa-miR-4449, hsa-miR-5693, hsa-miR-4319, hsa-miR-503-5p, hsa-miR-450a-1-3p, hsa-miR-5001-3p, hsa-miR-3174, hsa-miR-6883-5p, hsa-miR-650, hsa-miR-4524a-5p, hsa-miR-4745-5p, hsa-miR-5196-5p, hsa-miR-4772-3p,
hsa-miR-7848-3p, hsa-miR-4747-5p, hsa-miR-218-5p, hsa-miR-940, hsa-miR-377-5p, hsa-miR-6764-5p, hsa-miR-424-5p, hsa-miR-331-3p, hsa-miR-1247-3p, hsa-miR-4524b-5p, hsa-miR-4732-5p, hsa-miR-6834-3p, hsa-miR-6837-5p, hsa-miR-106a-5p, hsa-miR-1207-5p, hsa-miR-335-5p, hsa-miR-137-3p, hsa-miR-504-5p, hsa-miR-4257, hsa-miR-363-3p, hsa-miR-1827, hsa-miR-8485, hsa-miR-1287-3p, hsa-miR-6869-5p, hsa-miR-6840-3p,
hsa-miR-15b-5p, hsa-miR-4471, hsa-miR-518a-5p, hsa-miR-4666a-5p, hsa-miR-193b-3p, hsa-miR-514b-5p, hsa-miR-211-3p, hsa-miR-6741-3p, hsa-miR-6847-5p, hsa-miR-6808-5p, hsa-miR-92a-3p, hsa-miR-4685-5p, hsa-miR-6738-5p, hsa-miR-1292-5p, hsa-miR-329-5p, hsa-miR-557, hsa-miR-6511a-5p, hsa-miR-143-5p, hsa-miR-4695-3p, hsa-miR-6893-5p, hsa-miR-6785-5p, hsa-miR-6510-5p, hsa-miR-1307-3p, hsa-miR-570-3p, hsa-miR-4270,
hsa-miR-2355-5p, hsa-miR-527, hsa-miR-125b-5p, hsa-miR-8064, hsa-miR-146a-5p, hsa-miR-4728-5p, hsa-let-7b-5p, hsa-miR-7704, hsa-miR-98-5p, hsa-miR-15a-5p, hsa-miR-9500, hsa-miR-25-3p, hsa-miR-6791-3p, hsa-miR-3135a, hsa-miR-4441, hsa-miR-181a-5p, hsa-miR-10b-5p, hsa-miR-92b-3p, hsa-miR-6832-5p, hsa-miR-5698
